Gene set: oct2Open peaks
Species: Homo sapiens
Database: Enrichr library Enrichr Users Contributed Lists 2020
Set type: gene lists contributed by users
Resource: https://maayanlab.cloud/Enrichr

Genes (1041):
AADACL4, ABCB10, ABCD3, ABL2, ACADM, ACBD3, ACBD6, ACOT11, ACP6, ACTRT2, ADAM30, ADAMTS4, ADAMTSL4, ADAR, ADORA3, AGL, AGMAT, AGTRAP, AHCTF1, AHDC1, AIM2, AJAP1, AK2, AK5, AKIRIN1,
AKNAD1, AKR1A1, AKT3, ALDH4A1, ALDH9A1, ALG14, ALG6, ALPL, AMPD1, AMPD2, AMY1A, AMY1B, AMY1C, AMY2A, AMY2B, ANGEL2, ANGPTL3, ANKRD13C, ANKRD35, ANP32E, ANXA9, AP4B1, APH1A, APOBEC4, ARHGAP30,
ARHGEF10L, ARHGEF16, ARHGEF2, ARID1A, ARID4B, ARPC5, ARTN, ARV1, ASAP3, ASB17, ASPM, ASTN1, ATAD3A, ATAD3B, ATAD3C, ATF3, ATF6, ATG4C, ATP1A1, ATP1B1, ATP2B4, ATP6V1G3, ATXN7L2, AURKAIP1, AVPR1B,
B3GALNT2, B3GALT2, B4GALT3, BARHL2, BATF3, BCAR3, BCAS2, BCL10, BCL9, BEND5, BLZF1, BMP8A, BMP8B, BPNT1, BRDT, BSDC1, BTBD19, BTG2, C8B, CA14, CA6, CACNA1E, CACYBP, CADM3, CAMK1G,
CAMK2N1, CAMTA1, CAP1, CAPN8, CAPZA1, CAPZB, CASP9, CASQ1, CC2D1B, CCDC18, CCDC28B, CCT3, CD1D, CD2, CD244, CD247, CD34, CD46, CD48, CD52, CD53, CD55, CD5L, CD84, CDC14A,
CDC20, CDC42, CDC42BPA, CDC7, CDC73, CDK11A, CDK11B, CDK18, CDKN2C, CELA3A, CELA3B, CELSR2, CEPT1, CFAP144, CFAP144P1, CFH, CHD1L, CHIT1, CHML, CHRNB2, CITED4, CKS1B, CLCA1, CLCA2, CLCA3P,
CLCC1, CLCN6, CLDN19, CLIC4, CLSPN, CLSTN1, CMPK1, CNIH3, CNN3, CNR2, CNST, CNTN2, COG2, COL11A1, COL24A1, COL9A2, COPA, CPT2, CR1, CR1L, CR2, CRB1, CREG1, CRNN, CROCC,
CRTC2, CRYZ, CSF1, CSF3R, CSMD2, CSRP1, CTH, CTNNBIP1, CTSE, CTSK, CTSS, CYB561D1, CYB5R1, CYB5R5, DAB1, DARS2, DBT, DCAF8, DDI2, DDR2, DDX20, DDX59, DEDD, DEGS1, DENND1B,
DENND2D, DENND4B, DEPDC1, DFFA, DHDDS, DHX9, DISC1, DMAP1, DMBX1, DMRTA2, DMRTB1, DNAH14, DNAJB4, DNAJC11, DNAJC16, DNAJC6, DNAJC8, DNALI1, DNASE2B, DNM3, DNTTIP2, DOCK7, DPH5, DPYD, DR1,
DRC8, DTL, DUSP10, DUSP12, DYRK3, E2F2, ECE1, EDEM3, EDN2, EFHD2, EFNA3, EFNA4, EGLN1, EIF4G3, ELF3, ELK4, ENAH, ENO1, ENSA, EPB41, EPHA8, EPHB2, EPS15, EPS8L3, ERRFI1,
ESRRG, ETV3, EXO1, EXOSC10, EXTL2, EYA3, F11R, F3, FAAH, FABP3, FAF1, FAM131C, FAM167B, FAM20B, FAM89A, FASLG, FBXO2, FBXO28, FBXO42, FCAMR, FCER1G, FCGR2A, FCGR2B, FCGR2C, FCRL1,
FCRL2, FCRL3, FCRL5, FCRLA, FCRLB, FGGY, FGR, FH, FLAD1, FLG2, FMO1, FMO2, FMO3, FMO4, FMO5, FMOD, FNBP1L, FNDC7, FOXD2, FOXE3, FRRS1, FUBP1, FUCA1, GABPB2, GADD45A,
GALE, GALNT2, GATAD2B, GBP1, GBP2, GBP3, GCLM, GDAP2, GIPC2, GJA5, GJB3, GLMN, GLRX2, GMEB1, GNAI3, GNAT2, GNB1, GNG12, GNG5, GNG5B, GNL2, GNPAT, GOLPH3L, GOLT1A, GON4L,
GORAB, GPA33, GPATCH2, GPATCH4, GPBP1L1, GPN2, GPR137B, GPR157, GPR161, GPR3, GPR37L1, GPR52, GPR61, GPR88, GPSM2, GPX7, GREM2, GRIK3, GTF2B, GUCA2A, GUCA2B, GUK1, H6PD, HAPLN2, HAX1,
HCN3, HDAC1, HDGF, HECTD3, HES2, HFM1, HHAT, HHIPL2, HIPK1, HIVEP3, HLX, HMCN1, HMGCL, HNRNPR, HNRNPU, HOOK1, HP1BP3, HPCAL4, HPDL, HS2ST1, HSD11B1, HTR6, HYI, ID3, IER5,
IFFO2, IGSF21, IKBKE, IL10, IL12RB2, IL19, IL22RA1, IL23R, IL24, IL6R, INPP5B, INSL5, INTS7, IQGAP3, IRF2BP2, ISG15, ISG20L2, ITLN1, ITLN2, ITPKB, IVNS1ABP, JAK1, JTB, JUN, KCNA2,
KCNA3, KCNAB2, KCNC4, KCND3, KCNK1, KCNN3, KCNQ4, KCNT2, KCTD3, KDM1A, KDM4A, KHDRBS1, KIAA0040, KIAA0319L, KIAA1614, KIAA2013, KIF14, KIF21B, KIF26B, KIF2C, KIFAP3, KLHDC7A, KLHDC8A, KLHL27, KMO,
KNCN, KPNA6, L1TD1, LAMC1, LAMC2, LAPTM5, LAX1, LBR, LCK, LDLRAD2, LDLRAP1, LEFTY1, LEFTY2, LEMD1, LEPROT, LHX8, LHX9, LIN9, LIX1L, LMNA, LMO4, LMX1A, LPAR3, LRIG2, LRRC39,
LRRC40, LRRC41, LRRC42, LRRC47, LRRC7, LRRC8B, LRRC8C, LRRC8D, LRRIQ3, LRRN2, LSM10, LUZP1, LY9, LYPLA2, LYPLAL1, LYST, MACF1, MAD2L2, MAGI3, MAGOH, MAN1A2, MAN1C1, MAP3K6, MAP7D1, MAPKAPK2,
MARCKSL1, MASP2, MAST2, MATN1, MCL1, MCOLN2, MCOLN3, MDM4, MED18, MEF2D, METTL13, MFAP2, MFN2, MFSD2A, MGST3, MIA3, MICOS10-NBL1, MIER1, MIIP, MIR101-1, MIR1231, MIR135B, MIR137, MIR181A1, MIR181B1,
MIR190B, MIR199A2, MIR200B, MIR214, MIR29B2, MIR29C, MIR34A, MIR488, MIR760, MIXL1, MNDA, MOV10, MPZ, MPZL1, MR1, MRPL24, MRPL37, MRPS14, MRPS15, MRPS21, MSH4, MSTO1, MTF1, MTF2, MTHFR,
MTMR11, MTOR, MTR, MUL1, MUTYH, MYCBP, MYOC, MYOM3, MYSM1, NADK, NASP, NAV1, NBL1, NCDN, NCF2, NDUFS2, NDUFS5, NECAP2, NEK2, NEK7, NENF, NES, NEXN, NFASC, NFIA,
NFYC, NGF, NHLH1, NHLH2, NID1, NIPAL3, NIT1, NKAIN1, NLRP3, NME7, NMNAT1, NMNAT2, NOL9, NOTCH2, NPHP4, NPHS2, NPL, NPPA, NPPB, NR0B2, NR5A2, NRAS, NSL1, NSUN4, NT5C1A,
NTNG1, NUAK2, NUCKS1, NUDC, NUDT17, NUF2, NUP133, NUP210L, NVL, ODF2L, OLFM3, OLFML3, OMA1, OPN3, OPRD1, OPTC, OR10T2, OR2B11, OR2W3, OR6P1, OSBPL9, OSCP1, OTUD3, OTUD7B, PABPC4,
PADI1, PADI2, PADI3, PAFAH2, PALMD, PANK4, PAPPA2, PARK7, PARP1, PARS2, PAX7, PBXIP1, PCP4L1, PDE4B, PDE4DIP, PDIK1L, PDPN, PDZK1, PDZK1IP1, PDZK1P1, PEA15, PER3, PEX14, PEX19, PFDN2,
PFKFB2, PGBD5, PGD, PGLYRP4, PGM1, PHC2, PHGDH, PHLDA3, PHTF1, PI4KB, PIAS3, PIGK, PIGV, PIK3C2B, PIK3CD, PIK3R3, PINK1, PKLR, PKN2, PLA2G2C, PLA2G2D, PLA2G2E, PLA2G4A, PLA2G5, PLCH2,
PLD5, PLEKHA6, PLEKHM2, PLEKHO1, PLK3, PLOD1, PLXNA2, PM20D1, PMF1, PMF1-BGLAP, PMVK, PNRC2, POGK, POGZ, POLR3GL, POMGNT1, POU2F1, POU3F1, PPCS, PPFIA4, PPIE, PPM1J, PPP1R12B, PPP1R15B, PPP2R5A,
PPT1, PRCC, PRDM16, PRDM2, PRDX1, PRDX6, PRELP, PRG4, PRKAB2, PRKACB, PRKCZ, PRMT6, PROK1, PROX1, PRPF38A, PRPF38B, PRRX1, PSEN2, PSMA5, PSMB2, PSMB4, PSMD4, PSRC1, PTAFR, PTBP2,
PTCH2, PTGER3, PTGS2, PTP4A2, PTPN22, PTPN7, PTPRC, PTPRU, PUM1, PYCR2, PYGO2, PYHIN1, QSOX1, RAB13, RAB4A, RABGAP1L, RABGGTB, RAD54L, RALGPS2, RAP1A, RASAL2, RASSF5, RAVER2, RBBP4, RBBP5,
RBM15, RBM34, RBMX, RC3H1, RCAN3, RCC2, RCOR3, RCSD1, RD3, RERE, RFX5, RGS1, RGS13, RGS16, RGS18, RGS2, RGS21, RGS8, RGSL1, RHBG, RHCE, RHD, RHOC, RHOU, RIMS3,
RIT1, RLF, RNASEL, RNF11, RNF186, RNF187, RNF19B, RNPC3, RNPEP, RNU11, ROR1, RPA2, RPAP2, RPE65, RPF1, RPL11, RPL22, RPL5, RPRD2, RPS6KA1, RPS6KC1, RPS8, RRAGC, RRP15, RSBN1,
RUMY1, RUMY2, RUMY3, RUMY4, RUNX3, RWDD3, RXFP4, RXRG, S100A1, S100A10, S100A11, S100A13, S100A16, S100A2, S100PBP, S1PR1, SAMD13, SCAMP3, SCCPDH, SCNM1, SCP2, SCYL3, SDC3, SDCCAG8, SDHB,
SEC16B, SEC22B, SELL, SEMA4A, SERBP1, SERINC2, SERPINC1, SESN2, SETDB1, SFN, SFPQ, SGIP1, SH3BGRL3, SH3BP5L, SH3GLB1, SHE, SHISA4, SIPA1L2, SKI, SLAMF1, SLAMF6, SLAMF7, SLC16A1, SLC16A4, SLC19A2,
SLC22A15, SLC25A24, SLC25A33, SLC27A3, SLC2A1, SLC2A5, SLC2A7, SLC30A10, SLC30A7, SLC35A3, SLC35D1, SLC35F3, SLC41A1, SLC44A3, SLC45A3, SLC6A9, SLC9A1, SMAP2, SMCP, SMG5, SMG7, SMPDL3B, SMYD2, SMYD3, SNAPIN,
SNHG3, SNIP1, SNRPE, SNX27, SNX7, SORT1, SPAG17, SPATA17, SPATA21, SPATA6, SPEN, SPOCD1, SPSB1, SPTA1, SRGAP2, SRP9, SRRM1, SSBP3, SSX2IP, ST3GAL3, ST6GALNAC3, ST6GALNAC5, ST7L, STIL, STK40,
STMN1, STX12, STX6, STXBP3, SYF2, SYT11, SYT2, SYT6, SYTL1, TADA1, TAF12, TAF13, TAF1A, TAGLN2, TAL1, TARBP1, TARDBP, TARS2, TBCE, TBX15, TDRD5, TDRKH, TESK2, TFAP2E, TFB2M,
TGFB2, THEM4, THRAP3, TIE1, TINAGL1, TIPE2, TIPRL, TMCC2, TMCO1, TMCO2, TMED5, TMEM125, TMEM167B, TMEM183A, TMEM183BP, TMEM201, TMEM222, TMEM39B, TMEM50A, TMEM53, TMEM59, TMEM61, TMEM63A, TMEM69, TMEM9,
TNFRSF14, TNFRSF1B, TNFRSF8, TNFSF18, TNFSF4, TNN, TNNI1, TNR, TOE1, TOMM40L, TOR1AIP1, TOR1AIP2, TOR3A, TP53BP2, TP73, TPM3, TPR, TPRG1L, TRAF3IP3, TRAF5, TRAPPC3, TRIM33, TRIM46, TRIM62, TRIT1,
TRNAU1AP, TRNP1, TSEN15, TSHB, TSLIG1, TSPAN1, TSPAN2, TSTD1, TTC13, TTC24, TTC39A, TTF2, TTLL7, TXLNA, TXNDC12, TXNIP, TYW3, UAP1, UBE2Q1, UBE2T, UBE2U, UBE4B, UBIAD1, UBL4B, UBR4,
UBXN10, UBXN11, UCHL5, UCK2, UFC1, UHMK1, UQCRH, UQCRHL, URB2, UROD, USF1, USH2A, USP1, USP24, USP33, USP48, UTS2, VAMP3, VAMP4, VANGL2, VASH2, VAV3, VPS13D, VPS45, VWA5B1,
WARS2, WASF2, WDR26, WDR64, WDR77, WNT2B, WNT3A, WNT4, YBX1, YOD1, YRDC, YTHDF2, YY1AP1, ZBED6, ZBTB17, ZBTB37, ZBTB40, ZBTB41, ZBTB48, ZBTB7B, ZBTB8A, ZBTB8B, ZC3H12A, ZDHHC18, ZMPSTE24,
ZMYM4, ZMYM6, ZNF281, ZNF326, ZNF362, ZNF644, ZNF648, ZNF670, ZNF672, ZNF687, ZNF691, ZNF692, ZNHIT6, ZRANB2, ZSCAN20, ZZZ3
